# regulation of bile acid secretion

Organism: Canis lupus familiaris
Source: Gene Ontology annotations
Aspect: biological process
Evidence codes: IEA electronic annotation; ISS sequence or structural similarity

Any process that modulates the frequency, rate or extent of the controlled release of bile acid from a cell or a tissue.

Genes annotated directly (1):
- CLDN2 (claudin 2): involved in, IEA; ISS

Further genes annotated to more specific terms (1):
ABCB11

Identifier: GO:0120188
Parent terms: is a regulation of organic acid transport; is a regulation of secretion
Regulates: regulates bile acid secretion
Child terms with annotated genes: positive regulation of bile acid secretion (1)
